Organism: Rattus norvegicus
Source: Gene Ontology annotations
Aspect: biological process
Evidence codes: IEA electronic annotation; IEP expression pattern; ISO sequence orthology; ISS sequence or structural similarity

Genes annotated directly (10):
- Dsg1 (desmoglein 1): involved in, IEA; ISO
- Mapk11 (mitogen-activated protein kinase 11): involved in, IEA; ISO
- Mme (membrane metallo-endopeptidase): involved in, ISS; IEA; ISO
- Rpl35 (ribosomal protein L35): involved in, IEP PMID:10483362
- Hyal2 (hyaluronidase 2): involved in, ISS; ISO
- Map3k20 (mitogen-activated protein kinase kinase kinase 20): involved in, ISS; IEA; ISO
- Hyal1 (hyaluronidase 1): involved in, ISS; ISO
- Rpl13a (ribosomal protein L13A): involved in, IEP PMID:10483362
- Crip1 (cysteine rich protein 1): involved in, ISO; ISS PMID:20415737
- Mfap4 (microfibril associated protein 4): involved in, IEA; ISO

Genes annotated directly: involved in, ISO (5):
Cdkn1a, Hyal3, Mapk14, Nlrp1a, Stk11

GO term: cellular response to UV-B
Any process that results in a change in state or activity of a cell (in terms of movement, secretion, enzyme production, gene expression, etc.) as a result of a UV-B radiation stimulus. UV-B radiation (UV-B light) spans the wavelengths 280 to 315 nm.
Identifier: GO:0071493
Synonyms: cellular response to medium wave ultraviolet light stimulus; cellular response to medium wave ultraviolet radiation stimulus; cellular response to UV-B light stimulus; cellular response to UV-B radiation stimulus; cellular response to UVB light stimulus; cellular response to UVB radiation stimulus
Parent terms: is a response to UV-B; is a cellular response to UV
